Disease: immunodeficiency 24
Species: Homo sapiens
Database: Rat Genome Database disease ontology annotations
Description: A severe combined immunodeficiency characterized by impaired proliferation of activated T and B cells in response to antigen receptor-mediated activation that has material basis in homozygous or compound heterozygous mutation in the CTPS1 gene on chromosome 1p34.2.
Identifier: DOID:0111938
Synonyms: COMBINED IMMUNODEFICIENCY DUE TO CTPS1 DEFICIENCY; CTPS1-RELATED CONDITION; IMD24; SCID due to CTPS1 deficiency; severe combined immunodeficiency due to CTPS1 deficiency
Parent terms: is a autosomal recessive disease; is a severe combined immunodeficiency
Evidence codes: IAGP association of genotype and phenotype

Genes annotated directly (1):
- CTPS1 (CTP synthase 1): IAGP from OMIM; IAGP from ClinVar PMID:17576681; IAGP from ClinVar PMID:28492532
